Organism: Schizosaccharomyces pombe
Source: PomBase single-locus phenotype annotations

Genes whose perturbation gives this phenotype (3):
- clr3 (class 2 histone deacetylase Clr3): clr3delta (deletion, Chromatin immunoprecipitation experiment) PMID:23851719
- spt6 (transcription elongation factor Spt6): spt6-K20 (partial_amino_acid_deletion, Not assayed or wild type, Chromatin immunoprecipitation experiment) PMID:23851719
- clr4 (histone lysine H3-K9 methyltransferase (Suv39) Clr4): clr4delta (deletion, Chromatin immunoprecipitation experiment) PMID:23851719

Phenotype: increased histone H4-K12 acetylation at centromere outer repeat during vegetative growth
A cellular process phenotype observed in the vegetative growth phase of the life cycle in which acetylation of lysine at position 12 of histone H4 in centromere outer repeat regions occurs to a greater extent than normal.
Identifier: FYPO:0007310
Synonyms: increased histone H4-K12 acetylation at centromere otr during vegetative growth; increased histone H4-K12 acetylation at centromeric outer repeat region during vegetative growth; increased histone H4K12 acetylation at centromere outer repeat during vegetative growth
Parent terms: is a increased histone H4-K12 acetylation at centromere during vegetative growth
